Organism: Caenorhabditis elegans
Source: WormEnrichr library Coexpression Predicted GO Biological Process 2018
Set type: genes predicted for the term from their co-expression with genes already linked to it

Genes (200):
snf-2 sma-1 Y116A8C.24 anp-1 ssl-1 epi-1 snf-10 kin-24 dhhc-12 gcn-1 tag-344 dhc-1 C02G6.2 top-3B cua-1 wht-6 C28A5.6 spe-4 npp-10 pifk-1A T05F1.8 H05L14.1 trr-1 spe-6 cbs-2
ZC581.2 C14A4.13 catp-4 sec-16A.1 hpo-13 R06F6.8 R13H9.6 sec-8 K11C4.1 snf-6 prp-6 T21G5.1 pole-1 rrf-3 cmtr-1 Y52D5A.2 ubr-1 ttc-7 prp-8 tat-3 tftc-1 W02B12.12 dpy-18 aspm-1 alg-4
C27D8.1 rpn-2 Y69E1A.3 T25B9.5 ears-1 npp-21 gsp-3 rde-12 spe-41 C49C8.1 npp-3 cdc-48.2 epg-3 snf-9 C25A8.5 clp-6 hcp-2 znfx-1 uso-1 unc-116 acdh-8 top-2 vps-13D copa-1 cpb-2
elo-3 T06C10.3 nsun-2 mel-28 ama-1 pam-1 rga-4 ncr-2 hpo-11 tbc-17 sec-23 stt-3 rod-1 F25F2.1 snf-5 cpsf-1 parg-1 F37A4.5 aagr-3 pad-1 T25B9.4 wht-8 hecd-1 thoc-1 zyg-8
F26A1.3 smgl-1 rme-8 soap-1 kin-21 copb-1 bmk-1 xpd-1 frk-1 sftb-1 wht-4 eelo-2 pdi-1 kin-26 epg-5 cul-3 lin-13 spe-15 cogc-1 kin-5 copg-1 Y43C5B.2 gskl-2 clp-3 T15B12.2
scrm-5 F59A6.4 ubc-26 cogc-4 abt-1 nkb-2 ttbk-8.2 F35C11.3 F38A1.8 tpp-2 let-711 F57B9.8 Y59C2A.2 T11F8.4 ect-2 agef-1 alg-3 B0524.2 pph-5 tag-191 math-33 copb-2 usp-5 cand-1 cnnm-5
gop-1 Y41D4A.4 tat-5 zyg-9 pck-3 F10G7.10 par-4 ttbk-8.1 atl-1 pigk-1 F44E7.4 npp-6 psme-4 scc-2 pmr-1 fer-1 eel-1 chc-1 fln-1 nid-1 B0207.7 rpn-6.2 wht-5 Y45F10D.7 R11E3.1
K09B11.5 T05A7.6 hpo-29 abt-5 gcy-12 ant-1.3 vps-11 marc-6 C28F5.4 ant-1.4 nhx-8 rnh-1.1 hcp-1 pezo-1 egl-45 hsp-4 tsn-1 F56F4.3 copd-1 hgap-2 nuo-5 dhhc-8 sel-2 spt-5 ZC581.7

Set: regulation of post-embryonic development (GO:0048580)
